peripheral nervous system neuron development (GO:0048935)
Homo sapiens, miEAA, GO Annotations indirect mature

microRNAs (165):
hsa-miR-6816-5p, hsa-miR-4681, hsa-miR-5006-3p, hsa-miR-3196, hsa-miR-519c-3p, hsa-miR-4271, hsa-miR-4723-5p, hsa-miR-6769b-3p, hsa-miR-3180-5p, hsa-miR-6780b-5p, hsa-miR-18a-5p, hsa-miR-940, hsa-miR-6795-5p, hsa-miR-7154-3p, hsa-miR-4467, hsa-miR-8485, hsa-miR-3187-5p, hsa-miR-3180-3p, hsa-miR-133a-5p, hsa-miR-1237-5p, hsa-miR-1295b-3p, hsa-miR-6751-5p, hsa-miR-5189-5p, hsa-miR-4723-3p, hsa-miR-4292,
hsa-miR-4487, hsa-miR-526b-3p, hsa-miR-4789-3p, hsa-miR-1252-5p, hsa-miR-2115-3p, hsa-miR-378a-3p, hsa-miR-181a-5p, hsa-miR-6895-5p, hsa-miR-519b-3p, hsa-miR-93-5p, hsa-miR-3960, hsa-miR-7160-3p, hsa-miR-106b-5p, hsa-miR-6792-5p, hsa-miR-6887-5p, hsa-miR-6836-5p, hsa-miR-9-5p, hsa-miR-7111-5p, hsa-miR-6870-5p, hsa-miR-3609, hsa-miR-6746-3p, hsa-miR-1285-3p, hsa-miR-637, hsa-miR-675-5p, hsa-miR-3160-5p,
hsa-miR-4802-5p, hsa-miR-7107-3p, hsa-miR-3175, hsa-miR-4762-5p, hsa-miR-20b-3p, hsa-miR-495-3p, hsa-miR-3180, hsa-miR-8085, hsa-miR-149-3p, hsa-miR-6752-5p, hsa-miR-4308, hsa-miR-1179, hsa-miR-5698, hsa-miR-3183, hsa-miR-4530, hsa-miR-513a-5p, hsa-miR-6842-5p, hsa-miR-4796-3p, hsa-miR-6808-5p, hsa-miR-335-3p, hsa-miR-4747-5p, hsa-miR-148a-3p, hsa-miR-612, hsa-miR-6860, hsa-miR-17-5p,
hsa-miR-6721-5p, hsa-miR-215-5p, hsa-miR-8072, hsa-miR-221-3p, hsa-miR-5196-5p, hsa-miR-519d-3p, hsa-miR-6132, hsa-miR-7157-5p, hsa-miR-5582-3p, hsa-miR-3137, hsa-miR-5011-3p, hsa-miR-605-5p, hsa-miR-30b-5p, hsa-miR-6785-5p, hsa-miR-4731-5p, hsa-miR-6731-5p, hsa-miR-922, hsa-miR-939-3p, hsa-miR-375-3p, hsa-miR-4725-3p, hsa-miR-4763-3p, hsa-miR-6885-3p, hsa-miR-532-5p, hsa-miR-6893-5p, hsa-miR-519a-3p,
hsa-miR-216a-3p, hsa-miR-20a-5p, hsa-miR-101-3p, hsa-miR-7111-3p, hsa-miR-1470, hsa-miR-4667-3p, hsa-miR-6803-5p, hsa-miR-6791-5p, hsa-miR-148b-3p, hsa-miR-4632-3p, hsa-miR-377-3p, hsa-miR-4728-5p, hsa-miR-4639-5p, hsa-miR-558, hsa-miR-551b-5p, hsa-miR-4755-5p, hsa-miR-4533, hsa-miR-20b-5p, hsa-miR-766-5p, hsa-miR-1266-3p, hsa-miR-130b-3p, hsa-miR-1910-3p, hsa-miR-4490, hsa-miR-4497, hsa-miR-130a-3p,
hsa-miR-7706, hsa-miR-218-5p, hsa-miR-141-5p, hsa-miR-6853-5p, hsa-miR-7152-5p, hsa-miR-3918, hsa-miR-6894-5p, hsa-miR-335-5p, hsa-miR-2682-5p, hsa-miR-3160-3p, hsa-miR-4446-5p, hsa-miR-4697-5p, hsa-miR-6753-3p, hsa-miR-3681-3p, hsa-miR-6805-5p, hsa-miR-6883-5p, hsa-miR-27b-3p, hsa-miR-26b-5p, hsa-miR-615-5p, hsa-miR-765, hsa-miR-4668-5p, hsa-miR-106a-5p, hsa-miR-27a-3p, hsa-miR-6835-5p, hsa-miR-449c-5p,
hsa-miR-7110-5p, hsa-miR-548ah-5p, hsa-miR-6511a-5p, hsa-miR-423-5p, hsa-miR-301a-3p, hsa-miR-642a-5p, hsa-miR-4488, hsa-miR-34b-5p, hsa-miR-144-5p, hsa-miR-128-3p, hsa-miR-3195, hsa-miR-1207-5p, hsa-miR-6724-5p, hsa-miR-4295, hsa-miR-4310
